GO term: tRNA (m2G10) methyltransferase complex
Species: Sus scrofa
Database: Gene Ontology annotations
Description: A protein complex required for the methylation of the guanosine nucleotide at position 10 (m2G10) in tRNA. In S. cerevisiae, this complex consists of at least two subunits, Trm11p and Trm112p.
Identifier: GO:0043528
Parent terms: is a tRNA methyltransferase complex
Aspect: cellular component
Evidence codes: IBA biological aspect of ancestor; IEA electronic annotation

Genes annotated directly (2):
- TRMT11 (tRNA methyltransferase 11 homolog): part of, IEA
- TRMT112 (tRNA methyltransferase activator subunit 11-2): part of, IBA
